establishment of protein localization to membrane (GO:0090150)
Caenorhabditis elegans, WormEnrichr library GO Biological Process GeneRIF Predicted zscore

Set type: genes predicted for the term from their co-expression with genes already linked to it

Genes (200):
acl-8, acly-2, adpr-1, ama-1, angl-1, apc-17, arid-1, athp-1, attf-3, atx-2, bath-40, bris-1, C01F1.6, C10G11.6, C14B1.7, cand-1, cbd-1, cct-7, cct-8, cdap-2, ced-3, cept-2, chc-1, cmtr-1, cnk-1,
cnt-1, cogc-1, copb-1, cpb-1, csr-1, cul-3, cye-1, cyld-1, D1044.6, dagl-2, dbn-1, denn-4, dgk-4, dhhc-8, dna-2, dock-11, duo-1, ect-2, eel-1, efa-6, eif-3.B, elli-1, F22G12.4, F26F2.7, F33E11.3,
F41H10.3, F45F2.10, F53F8.5, F54E12.2, F56C9.10, gap-3, gfat-1, gla-3, gld-1, gld-4, gpa-16, gyf-1, H05L14.2, hcp-1, hecd-1, hip-1, hpo-11, hrde-1, hrpu-1, hsp-1, hum-2, ife-3, imb-3, imph-1, inpp-4B,
ints-1, itsn-1, K11D2.4, K12D12.5, kca-1, kin-4, laf-1, larp-1, lem-2, let-711, lin-36, lin-41, luc-7L3, M03C11.3, M04F3.5, M106.2, maph-1.2, mask-1, max-2, mel-28, mip-2, mrp-4, mrp-7, mtm-10, nhl-2,
nos-3, npp-14, npp-25, npp-3, npp-7, npp-9, nprt-1, nte-1, ntl-3, pad-1, par-3, par-4, parp-1, pcf-11, pifk-1A, pipp-4P, plk-2, plk-3, pmr-1, pod-1, ppm-1.D, pqn-20, prg-1, psme-4, ptc-1,
ptpn-22, puf-10, pygl-1, R06F6.8, R148.3, rabx-5, rbc-2, rbm-26, rde-12, rike-1, rle-1, rme-2, rnp-8, rpn-1, rpn-2, rskn-1, scav-2, scc-2, scpr-1, sec-16A.1, sep-1, set-9, slc-30A9, slmp-1, snf-6,
snrp-200, snx-3, spd-1, sut-2, T07C4.3, T19B4.5, T23B5.3, T23H2.3, taf-6.2, tat-3, thum-1, top-3B, tsct-2, tsg-101, ttc-7, uba-2, ubc-15, ubxn-3, unc-11, usp-4, vbh-1, wago-4, wve-1, xpb-1, xpd-1,
Y39A1A.22, Y39A3CL.7, Y41D4B.4, Y41E3.7, Y48G1BL.5, Y48G1C.8, Y50D4C.5, Y50D7A.8, Y51F10.3, Y53F4B.18, Y53F4B.9, Y54G11A.1, Y55B1AR.2, Y56A3A.16, Y57A10A.31, Y59A8B.21, Y65A5A.2, Y66D12A.19, Y71G12B.13, zfr-1, ZK688.5, ztf-20, zwl-1, zyg-8, zyg-9
